Gene list: GOBP_NEGATIVE_REGULATION_OF_ORGAN_GROWTH
Species: Homo sapiens
Database: MSigDB 2026.2.Hs, GO biological process
Description: negative regulation of organ growth
Exact source: GO:0046621

Members (28):
KCNK2, MIR1-1, PTEN, RGS4, VGLL4, SLC6A4, PAK1, MIR873, G6PD, MIR25, CTDP1, FOXP1, RGS2, GSK3A, MIR199A1, TOMM70, MIR199B, RBP4, CAV3, WWC3, MIR200B, WWC1, TBX5, TP73, WWC2,
NOG, YY1, PPARA
